Lung_Showe09_24genes
Homo sapiens, GeneSigDB

Supplementary Table 5: 24-genes from the classifier for NSCLC vs. non-malignant nodules

Tissue: Lung
Study organism: Human
Platform: Illumina HumanWG 6 V2
Source paper: PMID 19951989, SuppTable51

Genes (21):
BRD10, SIRAL2, SLC11A1, SPG21, MED16, PAPSS2, PRDX2, C19orf12, GTPBP10, BAIAP2, REST, TRIO, ASCC3, CBL, RAP1A, RPL6, OSGIN2, SNUPN, ROGDI, PLPP1, RBKS
